Organism: Homo sapiens
Source: Harmonizome dataset HMDB Metabolites of Enzymes
Set type: metabolite
Association: protein-metabolite associations by manual literature curation
Measurement: association by literature curation

Genes (34):
- LIPF (lipase F, gastric type)
- P4HB (prolyl 4-hydroxylase subunit beta)
- SLC27A1 (solute carrier family 27 member 1)
- MOGAT1 (monoacylglycerol O-acyltransferase 1)
- PNPLA3 (patatin like domain 3, 1-acylglycerol-3-phosphate O-acyltransferase)
- LIPA (lipase A, lysosomal acid type)
- PNLIPRP1 (pancreatic lipase related protein 1)
- APOC3 (apolipoprotein C3)
- PNLIP (pancreatic lipase)
- LPL (lipoprotein lipase)
- CPT1A (carnitine palmitoyltransferase 1A)
- CD36 (CD36 molecule (CD36 blood group))
- MTTP (microsomal triglyceride transfer protein)
- CES1 (carboxylesterase 1)
- CPT1B (carnitine palmitoyltransferase 1B)
- LIPE (lipase E, hormone sensitive type)
- APOE (apolipoprotein E)
- CETP (cholesteryl ester transfer protein)
- LIPC (lipase C, hepatic type)
- CEL (carboxyl ester lipase)
- APOA5 (apolipoprotein A5)
- PNLIPRP2 (pancreatic lipase related protein 2 (gene/pseudogene))
- APOB (apolipoprotein B)
- APOA1 (apolipoprotein A1)
- MOGAT3 (monoacylglycerol O-acyltransferase 3)
- PLB1 (phospholipase B1)
- APOA4 (apolipoprotein A4)
- PNPLA4 (patatin like domain 4, phospholipase and triacylglycerol lipase)
- DGAT2 (diacylglycerol O-acyltransferase 2)
- DGAT1 (diacylglycerol O-acyltransferase 1)
- MGLL (monoglyceride lipase)
- MOGAT2 (monoacylglycerol O-acyltransferase 2)
- LIPG (lipase G, endothelial type)
- CPT2 (carnitine palmitoyltransferase 2)

Gene set: TG(18:3(6Z,9Z,12Z)/22:2(13Z,16Z)/22:5(4Z,7Z,10Z,13Z,16Z))
Link: http://www.hmdb.ca/metabolites/HMDB53131
